Gene list: PMC7585942-mmc4.xlsx-RBM10 KD-Unnamed 3 AR
Species: Homo sapiens
Database: Enrichr library Rummagene transcription factors
Study: PMC7585942
Set type: gene sets mined from supplementary tables of open-access papers
Resource: https://rummagene.com/

Genes (209):
ZRANB2, POFUT2, RAB28, CLK2, VCL, PSMG1, RRM1, FAHD2A, RNH1, PPP1R3F, CALHM2, MICAL2, MACROH2A1, MOSPD1, AGAP3, CEP164, SLC37A2, CFLAR, ERBIN, OPTN, HECTD1, MGLL, IGSF3, FMR1, DPH3,
PIDD1, EIF4H, RPP25L, EPSTI1, CD44, SYTL2, SREK1, SKP1, SLC39A1, DAG1, FAM156B, TTC14, MYL6, MAP3K8, TNRC6A, CNOT8, IFI27L2, SLC29A2, PIKFYVE, TASOR2, LRSAM1, ETNK2, SLC35D2, CHFR, ZBTB38,
ACP1, RECQL, LIPA, AGFG2, MARK3, IFI27L1, EMSY, EEF1D, EHMT1, LMO7, PRXL2B, RPSA, PODXL, CGGBP1, CTIF, IFI27, SLC10A3, TKT, PHF6, RXRB, FAM133B, VCF1, RCOR3, CLINT1, UQCRB,
RHBDD2, MFF, KIAA1217, DXO, SCN5A, LUC7L3, TCF3, FAM156A, RWDD3, APLP2, HLTF, BUB3, TMEM18, DNAJB5, FAHD2B, HIPK3, CEP83, RELL2, BRPF3, ITGA6, FDPS, PHACTR2, PAM, SEC24C, MPPE1,
SETX, CYB561D2, SEPTIN10, EIF4A2, TSEN15, FHIP1B, DNM2, QKI, PINK1, SORBS3, TMEM68, TRAPPC3, PI4KB, DNM1L, MKKS, CEP78, COPS7B, MEF2A, STARD3NL, SUPT5H, ANKRD26, NUP62, TRIM26, NUMB, PCM1,
PILRB, PML, MIER1, BIRC8, PPT2, MPHOSPH8, GATAD2A, ROBO3, KDM5A, WNK1, NDUFAF7, FBXO4, CNTROB, PLEKHM2, XIAP, MTMR3, PUM1, ENC1, TRIP6, DYRK1B, ARGLU1, SLC20A2, PATZ1, ZFYVE27, SPACDR,
OSTC, SRGAP2, SEC22C, TM7SF3, GLMP, RPSA2, LAS1L, TNC, LRR1, TRIM65, EIF1AD, APP, CYTH1, CEP43, UBR2, HSF2, HFE, BCL2L1, MPHOSPH9, GNL3L, NFE2L1, BPTF, TANC2, YPEL5, TMBIM1,
ANP32E, EME1, DPH3P1, CCNQ, SRSF10, FLNB, TET2, FAM133A, CNPY3, CYREN, REV3L, MDM2, ANLN, CD164, STING1, MRM2, SAT1, GNPDA2, KLHL12, SAMD8, CENPI, CHRDL1, ADAM10, DYSF, MYBL1,
BTD, RNF41, B4GALNT1, CEP295, ZNF263, PLCB4, PHF21A, CDK8, ARHGAP17
